Organism: Candidozyma auris
Source: Gene Ontology annotations
Aspect: biological process
Evidence codes: IEA electronic annotation

Genes annotated directly: acts upstream of or within, IEA (4):
B9J08_003341, CJI97_003732, B9J08_003657, CJI97_003416

Further genes annotated to more specific terms (2):
B9J08_003776 B9J08_001183

GO term: zinc ion transmembrane transport
A process in which a zinc II ion is transported from one side of a membrane to the other by means of some agent such as a transporter or pore.
Identifier: GO:0071577
Synonyms: zinc II ion transmembrane transport; zinc ion membrane transport; zinc transmembrane transport
Parent terms: is a zinc ion transport; is a monoatomic cation transmembrane transport
Child terms with annotated genes: zinc ion import into organelle (2)
